Organism: Homo sapiens
Source: miEAA, miRTarBase mature

microRNAs (1):
- hsa-miR-153-3p

microRNA set: IDO1
